Gene list: Angiotensin II
Organism: Homo sapiens
Source: Harmonizome dataset HMDB Metabolites of Enzymes
Set type: metabolite
Association: protein-metabolite associations by manual literature curation
Measurement: association by literature curation
Link: http://www.hmdb.ca/metabolites/HMDB01035

Genes (8):
- AGTR1 (angiotensin II receptor type 1)
- AGTRAP (angiotensin II receptor associated protein)
- RPE (ribulose-5-phosphate-3-epimerase)
- ACE (angiotensin I converting enzyme)
- ACE2 (angiotensin converting enzyme 2)
- RPIA (ribose 5-phosphate isomerase A)
- AGTR2 (angiotensin II receptor type 2)
- PGD (phosphogluconate dehydrogenase)
